Gene set: PMC7674452-41598 2020 76891 MOESM1 ESM.xlsx-Enrichment Down-Reg genes-Unnamed 3
Species: Homo sapiens
Database: Enrichr library Rummagene signatures
Study: PMC7674452
Set type: gene sets mined from supplementary tables of open-access papers
Resource: https://rummagene.com/

Labelled down (65):
- ACTR2 (actin related protein 2)
- ARHGEF9 (Cdc42 guanine nucleotide exchange factor 9)
- ARRB1 (arrestin beta 1)
- ASAH1 (N-acylsphingosine amidohydrolase 1)
- ATP6V1G1 (ATPase H+ transporting V1 subunit G1)
- CDC42 (cell division cycle 42)
- CERK (ceramide kinase)
- CLTC (clathrin heavy chain)
- CNR1 (cannabinoid receptor 1)
- CNTNAP1 (contactin associated protein 1)
- DGKB (diacylglycerol kinase beta)
- EIF1AX (eukaryotic translation initiation factor 1A X-linked)
- EIF1AY (eukaryotic translation initiation factor 1A Y-linked)
- GABRB1 (gamma-aminobutyric acid type A receptor subunit beta1)
- GALNT11 (polypeptide N-acetylgalactosaminyltransferase 11)
- GNB1 (G protein subunit beta 1)
- GNG3 (G protein subunit gamma 3)
- GPI (glucose-6-phosphate isomerase)
- GRM5 (glutamate metabotropic receptor 5)
- GSK3B (glycogen synthase kinase 3 beta)
- GUCY1B1 (guanylate cyclase 1 soluble subunit beta 1)
- HMGCS1 (3-hydroxy-3-methylglutaryl-CoA synthase 1)
- INPP4A (inositol polyphosphate-4-phosphatase type I A)
- KLC2 (kinesin light chain 2)
- MAPK1 (mitogen-activated protein kinase 1)
- MAPK10 (mitogen-activated protein kinase 10)
- MAPK8 (mitogen-activated protein kinase 8)
- NDUFB8 (NADH:ubiquinone oxidoreductase subunit B8)
- NDUFB9 (NADH:ubiquinone oxidoreductase subunit B9)
- NEFL (neurofilament light chain)
- NNT (nicotinamide nucleotide transhydrogenase)
- NSF (N-ethylmaleimide sensitive factor, vesicle fusing ATPase)
- NTRK2 (neurotrophic receptor tyrosine kinase 2)
- OAT (ornithine aminotransferase)
- PDE4D (phosphodiesterase 4D)
- PI4KA (phosphatidylinositol 4-kinase alpha)
- PIK3R3 (phosphoinositide-3-kinase regulatory subunit 3)
- PPP2CA (protein phosphatase 2 catalytic subunit alpha)
- PPP3CB (protein phosphatase 3 catalytic subunit beta)
- PRKAR1A (protein kinase cAMP-dependent type I regulatory subunit alpha)
- PRKAR2B (protein kinase cAMP-dependent type II regulatory subunit beta)
- PRKCB (protein kinase C beta)
- PRPS1 (phosphoribosyl pyrophosphate synthetase 1)
- PSMB7 (proteasome 20S subunit beta 7)
- PSMD12 (proteasome 26S subunit, non-ATPase 12)
- PSMD14 (proteasome 26S subunit, non-ATPase 14)
- RAB1A (RAB1A, member RAS oncogene family)
- RAB3A (RAB3A, member RAS oncogene family)
- SEH1L (SEH1 like nucleoporin)
- SLC25A4 (solute carrier family 25 member 4)
- SLC9A6 (solute carrier family 9 member A6)
- SNAP25 (synaptosome associated protein 25)
- SRP19 (signal recognition particle 19)
- STXBP1 (syntaxin binding protein 1)
- SUCLA2 (succinate-CoA ligase ADP-forming subunit beta)
- SYNJ1 (synaptojanin 1)
- TIMM8B (translocase of inner mitochondrial membrane 8 homolog B)
- TPI1 (triosephosphate isomerase 1)
- TPM3 (tropomyosin 3)
- TUBA1B (tubulin alpha 1b)
- TUBA1C (tubulin alpha 1c)
- UCHL1 (ubiquitin C-terminal hydrolase L1)
- VAV3 (vav guanine nucleotide exchange factor 3)
- YWHAB (tyrosine 3-monooxygenase/tryptophan 5-monooxygenase activation protein beta)
- YWHAZ (tyrosine 3-monooxygenase/tryptophan 5-monooxygenase activation protein zeta)
